Relations of Homo sapiens TAF2 in curated interaction databases, through Pathway Commons

TAF2 interacts with AK6 (HPRD) [PMID 11406595, 11564863, 12601814, 14580349]; AK9 (IntAct/BioGRID) [PMID 28514442, 33961781]; ANLN (BioGRID) [PMID 31586073]; ATXN2L (BioGRID) [PMID 24981860]; BAG2 (BioGRID) [PMID 33961781]; BAG5 (BioGRID) [PMID 33961781]; BRD2 (BioGRID) [PMID 31753913]; BRD3 (BioGRID) [PMID 30554943, 31753913]; BRD4 (BioGRID) [PMID 32416067]; C1orf35 (BioGRID) [PMID 24981860]; CBX4 (BioGRID) [PMID 24981860]; CCNT1 (IntAct/BioGRID) [PMID 24981860]; CCNT2 (BioGRID) [PMID 24981860]; CDK7 (IntAct/BioGRID) [PMID 29568061]; CDK9 (BioGRID) [PMID 24981860]; CHMP4B (BioGRID) [PMID 31586073]; CPSF7 (BioGRID) [PMID 24981860]; CSNK1D (BioGRID) [PMID 24981860]; CTTN (BioGRID) [PMID 24981860]; DCAF13 (BioGRID) [PMID 24981860]; DDA1 (BioGRID) [PMID 37689310]; DDX42 (BioGRID) [PMID 24981860]; DDX6 (BioGRID) [PMID 24981860]; DYRK2 (IntAct/BioGRID) [PMID 32707033]; E2F1 (BIND) [PMID 12808131].
TAF2 interacts with ECT2 (BioGRID) [PMID 31586073]; ELAVL1 (BioGRID) [PMID 19322201]; ELF1 (IntAct/BioGRID) [PMID 35140242]; ELF2 (IntAct/BioGRID) [PMID 35140242]; ELF4 (IntAct/BioGRID) [PMID 35140242]; ELK3 (IntAct/BioGRID) [PMID 35140242]; EPB41L2 (BioGRID) [PMID 24981860]; EPB41L3 (IntAct/BioGRID) [PMID 24366813]; ESR1 (IntAct/BioGRID) [PMID 9765300, 31527615]; ESR2 (BioGRID) [PMID 29509190]; EZH2 (BioGRID) [PMID 27634302]; FAM76B (BioGRID) [PMID 24981860]; FAM98A (BioGRID) [PMID 24981860]; FEV (IntAct/BioGRID) [PMID 35140242]; FIP1L1 (BioGRID) [PMID 24981860]; H3-3A (BioGRID) [PMID 36089195]; H3-3B (BioGRID) [PMID 36089195]; H3-4 (BioGRID) [PMID 17884155, 20850016]; H3C1 (IntAct/BioGRID) [PMID 29568061]; H3C10 (IntAct/BioGRID) [PMID 29568061]; H3C11 (IntAct/BioGRID) [PMID 29568061]; H3C12 (IntAct/BioGRID) [PMID 29568061]; H3C2 (IntAct/BioGRID) [PMID 29568061]; H3C3 (IntAct/BioGRID) [PMID 29568061]; H3C4 (IntAct/BioGRID) [PMID 29568061].
TAF2 interacts with H3C6 (IntAct/BioGRID) [PMID 29568061]; H3C7 (IntAct/BioGRID) [PMID 29568061]; H3C8 (IntAct/BioGRID) [PMID 29568061]; HDGFL2 (BioGRID) [PMID 33961781]; HERC2 (BioGRID) [PMID 29511261]; HEXIM1 (IntAct/BioGRID) [PMID 24981860]; HTRA4 (IntAct/BioGRID) [PMID 31470122]; ISG15 (BioGRID) [PMID 16009940]; JUN (BioGRID) [PMID 24981860]; KAT2A (IntAct/HPRD) [PMID 10373431, 11406595]; KAT2B (HPRD) [PMID 11564863, 12601814]; KDM5B (BioGRID) [PMID 19336002]; KLF8 (IntAct/BioGRID) [PMID 35140242]; LRPAP1 (BioGRID) [PMID 24981860]; MAGEA9 (BioGRID) [PMID 33961781]; MAGEA9B (BioGRID) [PMID 33961781]; MED26 (IntAct/BioGRID) [PMID 21729782]; MEPCE (BioGRID) [PMID 24981860]; METTL17 (BioGRID) [PMID 24981860]; MFAP1 (BioGRID) [PMID 24981860]; MYC (BIND/IntAct/BioGRID) [PMID 12808131, 21150319, 29467282]; NIN (BioGRID) [PMID 28718761]; NR3C1 (BioGRID) [PMID 31182584]; NRAS (BioGRID) [PMID 30639242]; NSRP1 (BioGRID) [PMID 24981860].
TAF2 interacts with NUDT21 (BioGRID) [PMID 24981860]; NUFIP2 (BioGRID) [PMID 24981860]; NUP43 (BioGRID) [PMID 37689310]; NUSAP1 (BioGRID) [PMID 24981860]; PHIP (BioGRID) [PMID 31753913]; PIP4K2A (BioGRID) [PMID 24981860]; POC1A (IntAct/BioGRID) [PMID 26638075]; POLR1G (BioGRID) [PMID 34079125]; POP1 (BioGRID) [PMID 24981860]; PPIL4 (BioGRID) [PMID 24981860]; PPP1CB (BioGRID) [PMID 24981860]; PPP1R10 (BioGRID) [PMID 24981860]; PRNP (BioGRID) [PMID 36543142]; PRP4K (BioGRID) [PMID 24981860]; PRPF38A (BioGRID) [PMID 24981860]; PRPF40A (BioGRID) [PMID 24981860]; PSPC1 (BioGRID) [PMID 24981860]; PUF60 (IntAct/BioGRID) [PMID 32296183]; RAD18 (BioGRID) [PMID 31076518]; RBM25 (BioGRID) [PMID 24981860]; RCL1 (BioGRID) [PMID 24981860]; RFC4 (IntAct/BioGRID) [PMID 28514442, 33961781]; RGS2 (IntAct/BioGRID) [PMID 28514442]; RIGI (BioGRID) [PMID 32513696]; RNF4 (BioGRID) [PMID 29180619].
TAF2 interacts with RNPS1 (BIND/BioGRID) [PMID 14729963, 33961781]; RPS19 (BioGRID) [PMID 24981860]; SART1 (BioGRID) [PMID 24981860]; SEM1 (BioGRID) [PMID 24515614]; SF3B3 (HPRD) [PMID 11406595, 12601814]; SIRT1 (BioGRID) [PMID 18235501]; SMAD2 (BioGRID) [PMID 27703004]; SMAD3 (BioGRID) [PMID 27703004]; SOX2 (IntAct/BioGRID) [PMID 23667531]; SPATA25 (BioGRID) [PMID 33961781]; STAU1 (BioGRID) [PMID 36232890]; SUPT3H (IntAct/HPRD) [PMID 10373431, 11406595, 11564863, 12601814]; TACO1 (BioGRID) [PMID 24981860]; TADA2A (HPRD) [PMID 10373431]; TADA3 (IntAct/HPRD) [PMID 10373431, 11406595]; TAF1 (BIND/IntAct/DIP/BioGRID/HPRD) [PMID 7680771, 10469661, 11564863, 12808131, 15870300, 22939629 and 1 more]; TAF10 (IntAct/BioGRID/HPRD) [PMID 10373431, 11406595, 12601814, 14580349, 17643375, 19114550]; TAF11 (BioGRID/HPRD) [PMID 14580349, 29111974]; TAF12 (BioGRID/HPRD) [PMID 11406595, 11564863, 12601814, 14580349, 33961781]; TAF13 (BioGRID) [PMID 17643375]; TAF3 (BioGRID) [PMID 33961781]; TAF4 (IntAct/HPRD) [PMID 10373431, 11406595, 11564863, 12601814, 14580349]; TAF5 (IntAct/BioGRID/HPRD) [PMID 10373431, 11406595, 11564863, 12601814, 14580349, 26344197]; TAF5L (IntAct/HPRD) [PMID 10373431, 11406595, 12601814]; TAF6 (BioGRID/HPRD) [PMID 11406595, 11564863, 12601814, 14580349, 22939629].
TAF2 interacts with TAF6L (HPRD) [PMID 11406595, 12601814]; TAF7 (BioGRID/HPRD) [PMID 11564863, 14580349, 29111974]; TAF7L (IntAct/BioGRID) [PMID 28514442, 33961781]; TAF8 (IntAct/BioGRID/HPRD) [PMID 14580349, 26186194, 28514442, 33961781]; TAF9 (BioGRID/HPRD) [PMID 7597030, 11406595, 11564863, 12601814, 14580349, 22939629]; TBP (BIND/IntAct/BioGRID/HPRD) [PMID 7680771, 7801123, 10373431, 11564863, 17967894, 19240132]; TERF1 (BioGRID) [PMID 20811636]; TERF2 (BioGRID) [PMID 20811636]; TOP1 (BioGRID) [PMID 24981860]; TOX4 (BioGRID) [PMID 24981860]; TRRAP (IntAct/HPRD) [PMID 10373431, 11406595, 11564863, 12601814]; UBR5 (BioGRID) [PMID 31365120]; WDR82 (BioGRID) [PMID 24981860]; YY1 (IntAct/BioGRID) [PMID 24981860, 35140242]; ZCCHC10 (BioGRID) [PMID 33961781]; ZRANB1 (BioGRID) [PMID 35944360].
TAF2 is affected by zinc atom (IntAct) [PMID 9603525, 10373431, 10591645, 11406595, 14681455, 15115762 and 2 more].
TAF2 is in a complex with ATXN7 (IntAct/CORUM) [PMID 9603525, 10373431, 10591645, 11406595, 12601814, 14681455 and 4 more]; ATXN7L3 (IntAct) [PMID 9603525, 10373431, 10591645, 11406595, 14681455, 15115762 and 2 more]; ENY2 (IntAct) [PMID 9603525, 10373431, 10591645, 11406595, 14681455, 15115762 and 2 more]; GTF2A1 (CORUM) [PMID 2247058]; GTF2A2 (CORUM) [PMID 2247058]; GTF2B (CORUM) [PMID 2247058]; KAT2A (IntAct/CORUM) [PMID 9603525, 10373431, 10591645, 11406595, 12601814, 14681455 and 4 more]; SF3B3 (CORUM) [PMID 9603525, 10373431, 10591645, 12601814, 15115762, 15899866]; SUPT3H (IntAct/CORUM) [PMID 9603525, 10373431, 10591645, 11406595, 12601814, 14681455 and 4 more]; TADA3 (IntAct/CORUM) [PMID 9603525, 10373431, 10591645, 11406595, 12601814, 14681455 and 4 more]; TAF1 (IntAct/CORUM) [PMID 2247058, 9695952, 9836642, 10591645, 12237304, 14681455 and 8 more]; TAF10 (IntAct/CORUM) [PMID 2247058, 9603525, 9695952, 9836642, 10373431, 10591645 and 15 more]; TAF11 (IntAct/CORUM) [PMID 2247058, 9695952, 9836642, 10591645, 12237304, 14681455 and 8 more]; TAF12 (IntAct/CORUM) [PMID 2247058, 9603525, 9695952, 10373431, 10591645, 11406595 and 15 more]; TAF13 (IntAct/CORUM) [PMID 2247058, 9695952, 10591645, 12237304, 14681455, 16531235 and 6 more]; TAF3 (IntAct/CORUM) [PMID 2247058, 9695952, 12237304, 14681455, 16531235, 19308322 and 5 more]; TAF4 (IntAct/CORUM) [PMID 2247058, 9603525, 9695952, 9836642, 10373431, 10591645 and 16 more]; TAF4B (IntAct) [PMID 9695952, 12237304, 14681455, 16531235, 19308322, 23292512 and 4 more]; TAF5 (IntAct/CORUM) [PMID 2247058, 9603525, 9695952, 9836642, 10373431, 10591645 and 16 more]; TAF5L (IntAct/CORUM) [PMID 9603525, 10373431, 10591645, 11406595, 12601814, 14681455 and 4 more]; TAF6 (IntAct/CORUM) [PMID 2247058, 9603525, 9695952, 9836642, 10373431, 10591645 and 16 more]; TAF6L (CORUM) [PMID 9603525, 10373431, 10591645, 12601814, 15115762, 15899866]; TAF7 (IntAct/CORUM) [PMID 2247058, 9603525, 9695952, 10373431, 10591645, 11406595 and 14 more]; TAF8 (IntAct) [PMID 9695952, 12237304, 14681455, 16531235, 19308322, 23292512 and 4 more]; TAF9 (IntAct/CORUM) [PMID 2247058, 9603525, 9695952, 9836642, 10373431, 10591645 and 16 more].
TAF2 is in a complex with TAF9B (CORUM) [PMID 15899866]; TBP (IntAct/CORUM) [PMID 2247058, 9695952, 9836642, 10591645, 12237304, 14681455 and 8 more]; TRRAP (IntAct/CORUM) [PMID 9603525, 10373431, 10591645, 11406595, 12601814, 14681455 and 4 more]; USP22 (IntAct) [PMID 9603525, 10373431, 10591645, 11406595, 14681455, 15115762 and 2 more].